Relations of Homo sapiens ETV5 in curated interaction databases, through Pathway Commons

ETV5 interacts with AMH (IntAct/BioGRID) [PMID 21988832]; APP (BioGRID) [PMID 21832049]; AR (BioGRID/HPRD) [PMID 8798622, 11509567]; BRCA1 (BioGRID) [PMID 21282464]; CCR5 (IntAct/BioGRID) [PMID 21988832]; CHD3 (BioGRID) [PMID 17489097]; CISH (IntAct/BioGRID) [PMID 21988832]; COP1 (IntAct/BioGRID) [PMID 20062082, 21572435, 25117710, 26186194, 28514442, 33911083 and 3 more]; CYP3A5 (IntAct/BioGRID) [PMID 21988832]; DET1 (IntAct/BioGRID) [PMID 26186194, 28514442, 33961781]; DHRS7 (IntAct/BioGRID) [PMID 21988832]; DPF1 (IntAct/BioGRID) [PMID 35140242]; ECH1 (IntAct/BioGRID) [PMID 35140242]; ELAVL1 (BioGRID) [PMID 19322201]; EP300 (IntAct/BioGRID) [PMID 35140242]; GAB1 (IntAct) [PMID 31585087]; GRAP2 (IntAct/BioGRID) [PMID 27107012]; GRPEL1 (IntAct/BioGRID) [PMID 35140242]; HDAC11 (IntAct/BioGRID) [PMID 23752268]; HOXD9 (IntAct/BioGRID) [PMID 21988832]; ITGB4 (IntAct) [PMID 31585087]; KDM6A (IntAct/BioGRID) [PMID 35140242]; KMT2D (IntAct/BioGRID) [PMID 35140242]; LRRK2 (IntAct) [PMID 24947832]; MFHAS1 (IntAct/BioGRID) [PMID 29513927].
ETV5 interacts with MOV10 (BioGRID) [PMID 22658674]; MYH14 (BioGRID) [PMID 26186194]; NXF1 (BioGRID) [PMID 22658674]; RASA1 (IntAct) [PMID 31585087]; SEZ6L2 (IntAct/BioGRID) [PMID 21988832]; SLC22A2 (IntAct/BioGRID) [PMID 21988832]; STK40 (IntAct/BioGRID) [PMID 26186194, 28514442, 33961781]; TRIM25 (BioGRID) [PMID 29117863]; UBE2E3 (IntAct/BioGRID) [PMID 26186194, 28514442]; VAV1 (IntAct) [PMID 31585087].